ICOS (Homo sapiens): relations recorded in curated interaction databases

ICOS interacts with ACY1 (BioGRID) [PMID 26186194, 33961781]; BAG6 (IntAct) [PMID 27135603]; CDC20B (BioGRID) [PMID 33961781]; ERLIN2 (IntAct) [PMID 27135603]; FAM234A (BioGRID) [PMID 33961781]; GAK (IntAct) [PMID 27135603]; GSTZ1 (IntAct) [PMID 27135603]; ICOSLG (IntAct/BioGRID/HPRD) [PMID 10657606, 11023515, 11956294, 16951355, 28514442]; KLC1 (IntAct) [PMID 27135603]; LCP2 (IntAct) [PMID 27135603]; MELTF (IntAct/BioGRID) [PMID 28514442]; MYCBP2 (IntAct) [PMID 27135603]; NAA10 (IntAct) [PMID 27135603]; NUFIP2 (BioGRID) [PMID 29352114]; PCDH1 (BioGRID) [PMID 33961781]; PIK3R1 (IntAct/BioGRID) [PMID 16217039, 18641334, 21188463, 27135603]; RC3H1 (BioGRID) [PMID 29352114]; ROCK2 (IntAct) [PMID 30413785]; STAT3 (IntAct) [PMID 30413785]; TBK1 (IntAct/BioGRID) [PMID 27135603]; TNF (BioGRID) [PMID 26186194, 33961781]; TNFSF9 (BioGRID) [PMID 33961781]; TRHDE (BioGRID) [PMID 33961781]; WIF1 (IntAct/BioGRID) [PMID 21988832].